Organism: Homo sapiens
Source: DSigDB
Evidence: text mining of abstracts

Genes named with it (193):
- PRL: PMID 21576560, 23012388, 21330335, 22185642, 23829645, 19966166
- POMC: PMID 23506003, 21521342, 23242860, 24517155, 19963324, 20307523
- TWIST1: PMID 24857582, 23904959, 24002952, 22535594, 22391939, 23574729
- INSR: PMID 23928664, 23241119, 21626103, 23548296, 20535861, 22819557
- RETN (resistin): PMID 22864904, 23933696, 21876505, 22057123, 24661204, 20608029
- IL13: PMID 25017530, 24717794, 23642972, 22331256, 23331528, 19912147
- TP53: PMID 22856408, 22287315, 23880315, 21399665, 23980690, 22503189
- PALS2: PMID 23123734, 25079468, 22004219, 22570964, 22570964, 24197767
- G6PC1 (glucose-6-phosphatase catalytic subunit 1): PMID 20007934, 24238363, 20159854, 22060140, 22060140, 21701819
- NR5A1: PMID 24189438, 19924031, 22324479, 21610156, 21610156, 21374072
- MPO: PMID 21849912, 23816261, 20378006, 20803705, 23971214, 23776397
- TLR2 (toll like receptor 2): PMID 23684552, 24035265, 21770806, 21518785, 24809956, 24089003
- REXO1L1P: PMID 22155114, 21220219, 24984570, 22862956, 22250893, 23277222
- PLAT: PMID 22151005, 22099072, 21143510, 21143510, 22401937, 21386917
- ESR1: PMID 24790261, 22021168, 23190557, 21273638, 21075385, 20654577
- IL12B: PMID 23017499, 24621333, 24621333, 19850308, 19850308, 20613687
- OPTN: PMID 21635909, 22172638, 24274618, 20580479, 21244104, 24089271
- MTR: PMID 24949078, 23613736, 21621332, 23938046, 22455832, 22875099
- IL6: PMID 21178941, 20951370, 20951370, 20523239, 21441882, 20702499
- IRF6: PMID 22685240, 21830492, 20682590, 20963632, 23816983, 23288885
- DDR2: PMID 21385602, 21856416, 22142976, 21944955, 22703642, 24733969
- TSPAN1: PMID 23509456, 24712576, 22471362, 24135941, 21125351, 20032567
- PRDX2: PMID 22701740, 24845181, 22717776, 21399389, 21864647, 24592013
- LIPE: PMID 21565791, 21864647, 21147223, 20830529, 22261821, 21081692
- STAR: PMID 24444135, 22100783, 24859646, 22233772, 23460276, 24269985
- SAA1: PMID 22155939, 22559136, 22684896, 22591393, 19758843, 20070573
- APP: PMID 21078022, 21558319, 22336193, 24235230, 21044080, 23289174
- AATF: PMID 22494479, 20542057, 23837557, 22162128, 20839147, 22859408
- TLR4: PMID 20929567, 21242794, 21472311, 21472311, 21518785, 24520782
- CASP3: PMID 20507213, 23785077, 23186527, 23234415, 23234415, 23880315
- GHRH: PMID 23033214, 20105184, 20189610, 19783619, 20602173, 24335007
- PVALB: PMID 21088973, 22124357, 24669984, 23383691, 22184874, 22876725
- CBX8: PMID 20887316, 20887316, 23685641, 22998134, 23520247, 25080184
- CYP11A1: PMID 22146795, 23671259, 21906597, 19961867, 21396343, 23142464
- CYP21A2: PMID 22785554, 19486026, 20690075, 20446239, 23910817, 20214835
- MMP9: PMID 21558319, 20674181, 21114992, 20061295, 20061295, 21991364
- BMAL1: PMID 22105622, 24687146, 23738906, 22902636, 21332028, 23335987
- IGLL1 (immunoglobulin lambda like polypeptide 1): PMID 22678302, 23021751, 20888580, 22234399, 22909443, 24661924
- IGF1: PMID 21829467, 21880212, 21803836, 22580965, 20169359, 21550729
- LEPR: PMID 24790049, 24194509, 20591628, 22214336, 23632631, 20703446
- IL2: PMID 22803152, 21636137, 21636137, 24603477, 24967270, 20607858
- EREG: PMID 23564441, 20809984, 23155396, 20433748, 24703387, 24364452
- SULT2A1: PMID 24845188, 23867118, 24909257, 20518186, 22261828, 21942436
- EGF: PMID 23791682, 21109247, 21109247, 20809984, 22936543, 20214659
- RNY4 (RNA, Ro60-associated Y4): PMID 21251762, 20506091, 20511732, 22855332, 22801723, 23028511
- MTOR (mechanistic target of rapamycin kinase): PMID 23876452, 22454287, 24235230, 24891456, 20059914, 21342112
- CYREN: PMID 19836143, 24779869, 20171783, 20013609, 21436038, 21938758
- BDNF-AS (BDNF antisense RNA): PMID 23493367, 25015595, 21385602, 21792580, 21741804, 22285148
- GCG: PMID 22315089, 24802138, 21061072, 22820350, 22468982, 20089016
- LYZ: PMID 21856434, 24073392, 20631639, 21664688, 21781096, 21945635
- TAOK1: PMID 20848895, 24520782, 21078270, 24413279, 22532030, 22932914
- BRD2: PMID 21497892, 20710123, 20432824, 23509456, 20022991, 20803154
- SELL: PMID 21726904, 21524546, 21524547, 24760986, 24760986, 23270586
- ACHE: PMID 22918786, 23067562, 21056611, 24722204, 23557940, 21876357
- SGSM3: PMID 19892010, 19924031, 21600104, 19756505, 20515440, 22404905
- GLUD1: PMID 21325058, 23132696, 21701819, 24836875, 22306327, 20647047
- PPARG (peroxisome proliferator activated receptor gamma): PMID 23862573, 22372658, 21219670, 23200297, 24258473, 21430209
- IL18: PMID 24143230, 21093577, 20134198, 24023948, 21536970, 20530985
- ZRSR2: PMID 24713168, 24161414, 23385670, 20171993, 20171993, 21536988
- SLC7A1: PMID 20172041, 18955292, 23123734, 23727995, 22034142, 23186225
- AMY2A: PMID 22710003, 20456867, 23544598, 23701399, 22309825, 21777106
- TACR2: PMID 23131710, 24947029, 24553580, 24553580, 24760986, 24703172
- IL5: PMID 22468981, 21619491, 20408448, 22809390, 21434340, 24447082
- IL10: PMID 21702314, 21174170, 20665004, 24479737, 23608823, 20385017
- SST: PMID 23911691, 24933958, 20488874, 22017963, 23228667, 22397653
- PITX1: PMID 24937391, 24909481, 21057617, 23274763, 23078984, 24161452
- IL3: PMID 21173117, 19684333, 21508514, 19830464, 21359952, 22802697
- HTR2A: PMID 20686198, 20941551, 22005052, 23495168, 22558144, 19924111
- BTF3P11: PMID 21127210, 23752595, 21584846, 20530985, 21560112, 22960044
- CYP2B6: PMID 23946267, 24152086, 22324479, 23484098, 19500584, 21344493
- HSPA2: PMID 23470915, 23738906, 19237301, 22610152, 22347152, 24325467
- SERPINB2: PMID 21412817, 22151005, 22151005, 22310475, 21143510, 22153537
- F3: PMID 22533537, 23207480, 23793309, 20214659, 21914670, 22008286
- ICAM1: PMID 22101284, 22875099, 24809956, 24809956, 24233491, 20519073
- LRPAP1: PMID 21752888, 20460446, 19558534, 23724142, 23708259, 21211533
- SOD1: PMID 22198909, 21466817, 24579508, 22934192, 23514035, 23470914
- NELFCD: PMID 20677220, 21362275, 20092949, 21204899, 23918683, 21982757
- CNR1: PMID 21323931, 21352826, 21797816, 23670490, 21629442, 23261992
- MAOB (monoamine oxidase B): PMID 22340208, 21994088, 21585386, 21585386, 23063408, 20856599
- INS: PMID 24655023, 23907764, 22516763, 20207728, 20091367, 20150215
- PHETA1: PMID 21536970, 24669984, 22172151, 22465420, 24411181, 24392467
- CYP2C8: PMID 23320986, 21114969, 22888054, 24327211, 20534725, 22401274
- HTR4: PMID 21606641, 20399839, 20883822, 20519060, 20519060, 23360731
- SLC25A20: PMID 20638949, 23237815, 20409644, 23078196, 23959958, 23668853
- IGLL3P: PMID 23849598, 24880870, 21803502, 22871212, 23837712, 20922465
- IL2RA: PMID 20160421, 21394591, 20378015, 20500874, 21950132, 20618451
- NR3C1: PMID 21187119, 23099468, 22584737, 24594779, 20706708, 21242700
- RHO: PMID 19456313, 24797245, 21575979, 22395888, 21626103, 21756956
- CRHBP: PMID 22516685, 23131710, 21291885, 21130089, 21130089, 24530593
- AVPR1A: PMID 21781143, 21781143, 21781143, 24348454, 24034279, 23063408
- IL1A: PMID 21558575, 23541234, 24954838, 21641930, 21176217, 21453321
- CYP17A1: PMID 22057547, 24714196, 23385627, 21282350, 20160131, 20160131
- PLXNA3: PMID 22803584, 23218065, 22624099, 21045750, 24668955, 22067251
- OCLN: PMID 20193737, 21549120, 23560155, 22137907, 24520782, 20550880
- FOXP3 (forkhead box P3): PMID 21394591, 20452494, 22431997, 23951195, 23968846, 23968846
- CRH: PMID 21904912, 21876493, 21885674, 21508126, 19952125, 22893796
- FCGR3A: PMID 24917688, 20500874, 23688120, 20618451, 22023763, 21232906
- ACE: PMID 23938046, 20529395, 24193727, 24301614, 24891935, 23966242
- RPL22: PMID 24955995, 24932763, 24491070, 24661163, 25045953, 24841741
- HSD17B4 (hydroxysteroid 17-beta dehydrogenase 4): PMID 19658032, 24621549, 24280479, 23259002, 23527521, 20052593
- GGH: PMID 20110736, 23487266, 20494822, 23302084, 20233687, 20504910
- CP: PMID 22952362, 23424875, 23989870, 24045487, 21865005, 20924669
- NGF: PMID 20483365, 22998954, 24077771, 24733087, 22119059, 22000437
- F9: PMID 21380616, 22585010, 23793309, 21233606, 23408210, 23296214
- PGAP3: PMID 22580060, 23489976, 22801371, 22902636, 21332028, 24001941
- ASPA: PMID 23207480, 22008286, 24041989, 22173271, 21664558, 20720257
- CEACAM1: PMID 24123094, 21854342, 24119605, 22760032, 22652825, 22576416
- ARSA: PMID 23041682, 20501391, 23264788, 24257383, 20159701, 20517827
- S100A1: PMID 22326439, 24625912, 20580479, 23523337, 24275002, 20694731
- IGF2: PMID 21803836, 22461853, 20079531, 20371620, 22242132, 23241122
- HBB: PMID 23824639, 22112807, 22031509, 23632006, 23049295, 20193701
- IFNG: PMID 21702314, 21560314, 24617047, 20337621, 23323569, 21644315
- CCNL2 (cyclin L2): PMID 21951701, 24594617, 23507702, 24434083, 23038793, 23859637
- PRRT2: PMID 23531621, 23056491, 23300651, 24462857, 23964068, 22773829
- TRH: PMID 22092639, 21880214, 24335007, 21232906, 20565977, 20668313
- SERPINA6: PMID 21521342, 21054475, 21367926, 20685855, 19473175, 20421310
- PTGS1: PMID 23264615, 22685253, 22205698, 19696010, 19696010, 24848801
- ATP8A2: PMID 22939217, 21104582, 20881060, 21833698, 23506493, 23326402
- MRS2: PMID 22312376, 23797608, 23327823, 22326938, 23565477, 23565477
- LEP (leptin): PMID 22261823, 22543190, 20138072, 19966166, 22719927, 24509121
- IL15: PMID 21317394, 21173117, 20703455, 21786539, 22802697, 24025400
- SGK1 (serum/glucocorticoid regulated kinase 1): PMID 23650397, 22137507, 20207026, 20207026, 22496620, 23055545
- ENO1: PMID 24397395, 21319031, 20444270, 21496394, 21876357, 20492452
- DECR1: PMID 21510838, 23539731, 24759003, 24447464, 22154985, 21515335
- PNPLA3 (patatin like domain 3, 1-acylglycerol-3-phosphate O-acyltransferase): PMID 21671349, 20723551, 21681172, 24720410, 22864904, 20545838
- CD4: PMID 21394591, 24150275, 22023765, 24434039, 19350378, 22136031
- NPY: PMID 23377858, 20851709, 22657576, 21796371, 23635771, 23847591
- NONO: PMID 22935250, 23406607, 21211460, 21554881, 21779849, 21509501
- HSD3B1: PMID 22333211, 22356824, 22863749, 22579964, 21722693, 23665424
- HSD11B2: PMID 22432047, 24040322, 20095093, 21333409, 21333409, 24685985
- ASRGL1: PMID 20799852, 21110088, 20607306, 22660890, 22230595, 21671024
- EDN1 (endothelin 1): PMID 22682151, 22682151, 21382435, 21947555, 21622817, 22840583
- TYRP1: PMID 21889602, 20483365, 22812717, 23076610, 23394140, 22522271
- BEST1: PMID 20432821, 23155514, 22271187, 23882110, 23169694, 20584071
- CBL (Cbl proto-oncogene): PMID 22207732, 21168433, 22234917, 23226462, 22214336, 23443720
- LNPEP: PMID 23671442, 24482095, 21266924, 22688451, 23765198, 20599659
- AVPR1B: PMID 23063408, 23884782, 23422793, 20472303, 20606409, 20558893
- VWF: PMID 21304226, 22688555, 20614575, 23035816, 20829619, 22585010
- PPT1: PMID 23684016, 24855386, 22537995, 22937949, 22721740, 23658357
- IL1R1: PMID 21635909, 21174170, 22503139, 22389080, 24375915, 24697255
- IL4: PMID 21654972, 21560314, 20337621, 23702942, 21204899, 21183225
- HSPA4: PMID 19923129, 22154571, 24493298, 22918179, 21300167, 20388549
- PYY: PMID 20484150, 22808013, 22875459, 21098684, 19955768, 19699258
- MC2R: PMID 24751938, 21466837, 20590821, 21784075, 20884125, 23590401
- NFKB1 (nuclear factor kappa B subunit 1): PMID 20407229, 20128647, 20848895, 24520782, 20550880, 20337659
- SLC17A5: PMID 20848846, 21110088, 20428993, 22660890, 20688089, 22230595
- HLP: PMID 24627099, 23320986, 24388705, 21114969, 21254598, 22741198
- IGFBP3: PMID 20169359, 23535609, 22841814, 22960989, 21632816, 19821225
- PGR: PMID 23971190, 22028729, 22759411, 20156884, 21518785, 21295836
- IGFBP1: PMID 21855173, 20433701, 20226630, 20226630, 22972178, 22105707
- VEGFA: PMID 20692101, 21217824, 22922803, 24269495, 22209065, 22986466
- IL27: PMID 24143230, 22244960, 23778260, 23817641, 24238999, 24238999
- PTH: PMID 24383509, 21127210, 21868687, 21584846, 20309523, 20309523
- GPX1: PMID 20172041, 23671442, 19057978, 24864189, 21330171, 22034142
- HSD11B1 (hydroxysteroid 11-beta dehydrogenase 1): PMID 22203493, 23363016, 24528940, 23512832, 21194845, 22521153
- ALB: PMID 21574095, 22245038, 24023982, 23703690, 20462866, 21056716
- GCK: PMID 19863532, 21194845, 21075385, 20438593, 22723318, 22060140
- CYGB: PMID 23664016, 22741198, 19959402, 22401274, 21490593, 22273564
- LDHA: PMID 23971022, 22443879, 21584681, 22740529, 22782360, 21110088
- PER2: PMID 23825339, 20869973, 22105622, 21990077, 24687146, 23489976
- CNC2: PMID 19703806, 24112376, 19915020, 24248186, 22785148, 21298650
- ISYNA1: PMID 18838499, 21472311, 22575215, 24809956, 20713972, 25001963
- NFKB2: PMID 20452494, 23479142, 23876746, 20157051, 24520782, 21044080
- SHBG: PMID 24621549, 24280479, 23259002, 22721608, 20675620, 23527521
- TCP1: PMID 23568368, 22281887, 21365574, 23152728, 24916533, 23140512
- SLC6A3: PMID 22023668, 21212011, 20620172, 20175408, 24465981, 21629442
- HTT: PMID 21438771, 23217646, 23986679, 20006325, 20006325, 22418015
- HP: PMID 23876332, 22952368, 20636569, 24957408, 22585788, 22952362
- LIF: PMID 22149120, 22573456, 23427231, 21610156, 23729555, 21600230
- AKR1B1: PMID 20615409, 19793749, 23843821, 23041673, 24348454, 20230007
- REG3A: PMID 24228086, 24450367, 20175408, 23759732, 22685253, 21559808
- TNF: PMID 22484483, 20464812, 20464812, 21222133, 20339244, 20339244
- NR3C2: PMID 20171217, 21584742, 22836869, 20335371, 21944955, 23211232
- ACKR5: PMID 24616496, 20655592, 22503139, 23200297, 23213513, 19684333
- AGT: PMID 22027764, 24064875, 21234441, 21835454, 21266515, 24305248
- TRAPPC9: PMID 20331666, 24401326, 22209999, 21336593, 23816261, 24274887
- AURKB: PMID 23056491, 21079237, 23539725, 23427082, 24855271, 22347152
- MAPK3: PMID 19892010, 21282254, 21282254, 22563497, 23427082, 20352599
- LTF: PMID 22976746, 20456682, 21586874, 20668874, 19846424, 24744458
- NUCB2: PMID 23126329, 24778336, 24326790, 23989870, 21742943, 22247118
- COX8C: PMID 23090161, 23831357, 23241228, 22234471, 23506493, 23696597
- CD8A: PMID 22326439, 23187332, 24150275, 22023765, 22136031, 21737229
- CPB1: PMID 21087426, 19595692, 24079737, 24329980, 23012392, 23012392
- CDT1: PMID 22702373, 22702373, 22702373, 20881247, 21239442, 21239442
- IFNAR1: PMID 21849912, 22494363, 23539085, 20199497, 24229010, 20141740
- THOC1: PMID 19762039, 23810195, 22292062, 22316640, 21953537, 22377965
- CSF2: PMID 21037129, 22468981, 20181121, 23408997, 20451611, 22359596
- SIL1: PMID 22534405, 23906493, 20675620, 20811167, 22911165, 22271187
- BBS9: PMID 21320051, 20150214, 20153310, 20378424, 22178191, 20464379
- P2RY2: PMID 21145351, 19824018, 20585760, 21994088, 22623017, 24524706
- ABCA1: PMID 21282254, 21139857, 23876746, 21518785, 22563497, 23427082
- IL1B: PMID 21288573, 20607065, 20393159, 20494148, 23627118, 23627118
- DAND5: PMID 21830045, 22792317, 22315456, 22315456, 24239159, 24239159

Compound: hydrocortisone
